Gene set: HP_MULTIPLE_CAFE_AU_LAIT_SPOTS
Species: Homo sapiens
Database: MSigDB 2026.2.Hs, Human Phenotype Ontology
Description: Multiple cafe-au-lait spots. The presence of six or more cafe-au-lait spots. [https://orcid.org/0000-0003-1773-4011]
Exact source: HP:0007565

Members (60):
ABCB6, AKT1, ARL6IP6, ATM, BRAF, BRCA1, BRCA2, BRIP1, BUB1, BUB1B, BUB3, CEP57, CIB1, ERCC4, FAAP100, FANCA, FANCB, FANCC, FANCD2, FANCE, FANCF, FANCG, FANCI, FANCL, FANCM,
GNA11, IL7, KDM5C, KRAS, LRRC7, LZTR1, MAD2L2, MAN1B1, MAP2K1, MAP2K2, MLH1, MSH2, MSH6, NF1, PALB2, PCNT, PDE11A, PLXND1, PMS2, PRKAR1A, PTEN, RAD51, RAD51C, RERE, REV3L,
RFWD3, SLX4, SPRED1, TMC6, TMC8, TP63, TRIP13, TWIST2, UBE2T, XRCC2
